Set: PMC10043000-41598 2023 30904 MOESM1 ESM.docx-1-Down-regulated DEGs 5
Species: Homo sapiens
Database: Enrichr library Rummagene signatures
Study: PMC10043000
Set type: gene sets mined from supplementary tables of open-access papers
Resource: https://rummagene.com/

Labelled down (48):
AP2S1 ARC ATP5MJ CALM1 CAPRIN2 CCK CD200 CMAS COG7 COPS5 CREG1 CUTC DAD1 DHRS7B DYNLT3 EIF2B3 EXTL2 GOT1 HSPB3 IL27RA ITPR1 KIZ MAGED1 MAGED2 MDH1
MDH2 MEAF6 MKKS MOCS2 NHP2 NIF3L1 NME1 NRGN NSG2 PDCD6IP PSMB7 PSMD12 RABGGTB SAP130 SCG2 SCN3B SNX10 STMN2 TALDO1 TPX2 UGP2 UQCRC2 WDR37
